Organism: Saccharomyces cerevisiae S288C
Source: Saccharomyces Genome Database phenotype annotations

Genes whose perturbation gives this phenotype (27):
- ABF2 (DNA-binding protein ABF2): null, homozygous diploid PMID:22687516
- AFT1 (DNA-binding transcription factor AFT1): null, homozygous diploid PMID:22687516
- ARO2 (bifunctional chorismate synthase/riboflavin reductase): null, homozygous diploid PMID:22687516
- ELP6 (Elongator subunit ELP6): null, homozygous diploid PMID:22687516
- ERG24 (delta(14)-sterol reductase): null, homozygous diploid PMID:22687516
- ERG3 (C-5 sterol desaturase): null, homozygous diploid PMID:22687516
- ERG4 (delta(24(24(1)))-sterol reductase): null, homozygous diploid PMID:22687516
- ERG6 (sterol 24-C-methyltransferase): null, homozygous diploid PMID:22687516
- GLR1 (glutathione-disulfide reductase GLR1): null, homozygous diploid PMID:22687516
- ILV1 (threonine ammonia-lyase ILV1): null, homozygous diploid PMID:22687516
- ISA2 (Isa2p): null, homozygous diploid PMID:22687516
- LTE1 (mitotic regulator LTE1): null, homozygous diploid PMID:22687516
- MRP51 (mitochondrial 37S ribosomal protein bS1m MRP51): null, homozygous diploid PMID:22687516
- PET123 (mitochondrial 37S ribosomal protein mS26 PET123): null, homozygous diploid PMID:22687516
- RPN4 (stress-regulated transcription factor RPN4): null, homozygous diploid PMID:22687516
- RPP1A (ribosomal protein P1 RPP1A): null, homozygous diploid PMID:22687516
- SAC1 (phosphatidylinositol-3-phosphatase SAC1): null, homozygous diploid PMID:22687516
- SEC66 (Sec63 complex subunit SEC66): null, homozygous diploid PMID:22687516
- SNF2 (SWI/SNF catalytic subunit SNF2): null, homozygous diploid PMID:22687516
- THR1 (homoserine kinase): null, homozygous diploid PMID:22687516
- TRP1 (phosphoribosylanthranilate isomerase TRP1): null, homozygous diploid PMID:22687516
- TRP5 (tryptophan synthase TRP5): null, homozygous diploid PMID:22687516
- UME6 (DNA-binding transcriptional regulator UME6): null, homozygous diploid PMID:22687516
- URE2 (glutathione peroxidase): null, homozygous diploid PMID:22687516
- VPS34 (phosphatidylinositol 3-kinase VPS34): null, homozygous diploid PMID:22687516
- YME1 (i-AAA protease YME1): null, homozygous diploid PMID:22687516
- ZAP1 (Zap1p): null, homozygous diploid PMID:22687516

Phenotype: resistance to chemicals: decreased (N-benzyl-N-methyl-2-(3-oxo-1,2-benzothiazol-2-yl)acetamide)
Parent terms: is a resistance to chemicals: decreased
